microRNA set: ZDHHC18
Species: Homo sapiens
Database: miEAA, NPInter mature

microRNAs (50):
hsa-miR-301a-3p, hsa-miR-641, hsa-miR-4282, hsa-miR-4306, hsa-miR-4465, hsa-miR-130b-3p, hsa-miR-26a-2-3p, hsa-miR-493-3p, hsa-miR-1297, hsa-miR-3184-5p, hsa-miR-629-3p, hsa-miR-1324, hsa-miR-378c, hsa-miR-449b-3p, hsa-miR-338-3p, hsa-miR-19b-1-5p, hsa-miR-1237-3p, hsa-miR-548u, hsa-miR-4458, hsa-miR-922, hsa-miR-412-3p, hsa-miR-185-3p, hsa-miR-1912-3p, hsa-miR-1252-5p, hsa-miR-221-3p,
hsa-miR-24-2-5p, hsa-miR-499a-3p, hsa-miR-518a-3p, hsa-miR-3185, hsa-miR-19a-3p, hsa-miR-30c-1-3p, hsa-miR-3194-5p, hsa-miR-485-3p, hsa-miR-130a-3p, hsa-miR-423-3p, hsa-miR-647, hsa-miR-4500, hsa-miR-527, hsa-miR-30c-2-3p, hsa-miR-3130-3p, hsa-miR-26b-3p, hsa-miR-301b-3p, hsa-miR-1202, hsa-miR-378b, hsa-miR-4295, hsa-miR-3163, hsa-miR-583, hsa-miR-4310, hsa-miR-425-3p, hsa-miR-454-3p
